# SAV1

Organism: Homo sapiens
Source: Enrichr library BioPlex 2017
Set type: proteins that physically interact with the named protein or belong to its complex
Resource: http://bioplex.hms.harvard.edu/

Genes (20):
- ADCYAP1 (adenylate cyclase activating polypeptide 1)
- BAG1 (BAG cochaperone 1)
- CLEC11A (C-type lectin domain containing 11A)
- GRN (granulin precursor)
- IQCN (IQ motif containing N)
- KIF2B (kinesin family member 2B)
- MRPL4 (mitochondrial ribosomal protein L4)
- NXF2 (nuclear RNA export factor 2)
- P4HA2 (prolyl 4-hydroxylase subunit alpha 2)
- SEMG1 (semenogelin 1)
- SOCS6 (suppressor of cytokine signaling 6)
- STK3 (serine/threonine kinase 3)
- STK4 (serine/threonine kinase 4)
- TIAL1 (TIA1 cytotoxic granule associated RNA binding protein like 1)
- TULP2 (TUB like protein 2)
- VPS37D (VPS37D subunit of ESCRT-I)
- ZIM2 (zinc finger imprinted 2)
- ZNF133 (zinc finger protein 133)
- ZNF420 (zinc finger protein 420)
- ZNF695 (zinc finger protein 695)
